# SYT7

Organism: Homo sapiens
Source: Harmonizome dataset Pathway Commons Protein-Protein Interactions
Set type: interacting protein
Association: protein-protein associations from low-throughput or high-throughput protein-protein interaction data
Measurement: association by data aggregation

synaptotagmin VII. This gene is a member of the synaptotagmin gene family and encodes a protein similar to other family members that mediate calcium-dependent regulation of membrane trafficking in synaptic transmission. A similar protein in rodents mediates hormone secretion and lysosome exocytosis. In humans, expression of this gene has been associated with prostate cancer. Alternatively spliced transcript variants encoding multiple isoforms have been observed for this gene. [provided by RefSeq, Oct 2011] (NCBI Entrez Gene Database, 9066)

Genes (8):
AP2A1, NSF, STX1A, STX2, STX3, STX4, SUMO1, SYNCRIP

Link: http://www.ncbi.nlm.nih.gov/gene/9066
